HUP-T4
Homo sapiens, Harmonizome dataset Klijn et al., Nat. Biotechnol., 2015 Cell Line Gene Expression Profiles

Set type: cell line
Association: gene-cell line associations by differential expression of gene across cell lines
Measurement: gene expression by RNA-seq

High expression (604):
ACER2, ZNF664-FAM101A, DTNB, CLTB, PLAAT3, VILL, MYD88, TJP2, CDC42BPA, TM2D2, OSBPL7, PNPLA2, C1orf116, FDFT1, LMO4, MKRN2OS, NEIL2, SIM2, MLLT3, FMR1-AS1, GORASP1, TNFRSF21, PIAS1, CHKA, MAGI1,
EPB41L1, ZFAND5, TRIM16, PLEKHA7, MUC4, FMR1, DTX4, DDX60L, CTNND1, ARHGAP27P1, PLAAT4, TMX2-CTNND1, NSD3, ADAM9, PHETA1, TMCC3, UNC93B1, JPT1, BAIAP2, CD2AP, ARHGAP23, MECOM, GSTM3, ELF4, MBOAT1,
RHBDL2, GSDMB, ARHGAP27, VPS37B, TJP1, ATG2A, ACAA1, HMGN2P46, BACH1, TNFAIP2, ZDHHC5, NMU, PKN2, UNC13D, RAP2B, ASAP2, ATP9B, MARK2, RASL11A, KRT7, TCIRG1, GNAQ, SGO1, TRAF4, MYO19,
ANXA11, TNK2, SLC37A1, FER1L4, FOXP1, ACOX1, INAVA, SKIL, RELA, PLEKHM1P1, ATP8B1, SVIL, SLC29A3, PLEKHM1, ARHGAP42, SPATA1, ADAM10, LRRC1, FAR1, DAPK1, LLGL2, TBC1D3, MAP3K13, TRIM25, SIPA1L1,
PLD2, FAM120A, RPS6, RASSF7, ONECUT2, LPCAT4, GPRC5B, MYEOV, PRKACB, NRG4, MUC20, CYP3A5, ATXN7L3B, CXCL16, MUC3A, SP2, TMEM51, RNPEPL1, STK38L, SPOPL, MAP4K3, ESAM, NET1, PLEKHA6, LOC100505549,
SIRT7, EML3, EPHA2, ZMYND15, MYH14, TMEM51-AS1, PLCB3, PAQR8, EPS8L2, SESTD1, MYO6, ST14, VMO1, LGALS9, UST, ZFP91-CNTF, GCN1, CYSTM1, ITPR3, OXSR1, TRIM11, PLAC8, TMBIM1, CTSB, ZFPM1,
DAB2IP, RAI1, FLII, C6orf132, SIGIRR, KIF13B, MPRIP, KCTD14, ITPRID2, VPS37C, MED19, SAMD13, MINDY2, CPTP, PACS1, MAML2, SDC4, DLEC1, OTUB1, TRAK1, MTMR9, MIR4315-2, IRF7, HOXA3, FUT4,
LGALS3BP, COXFA4L3, APOOL, KLF4, IQGAP3, SHROOM1, LOC100294362, POU5F1, LIPH, TSPAN15, KLF3-AS1, DUSP10, CAPN1, BCR, ZFP91, FOCAD, NADSYN1, GCOM1, ITGB4, ELF3, ABTB1, SHROOM3, CDC14B, MYO5C, RNF214,
PLPP5, ARMC7, GSTM4, LONRF3, SPTLC2, ALDH3B1, PCSK7, CDC42BPG, METRNL, RNF39, TMEM123, SSH3, FOXC1, RNF26, ZNF532, RCE1, PTPRK, AMN, GRHL3, CDK3, NCOR2, NDUFC2-KCTD14, PLIN5, PDXK, LOC440434,
TEN1-CDK3, HOXA5, IFI27, SLC44A4, VSIG10, ACAA2, GALNT1, SLC8B1, IL10RB, CDC42EP1, UBA7, BROX, B4GALT1, AP1S3, WIPF2, MYOM1, HOXB3, NFRKB, CPSF7, RHPN2, KLF2, TNFRSF11A, TRIM17, EHD1, PLXNA2,
NEIL1, CGN, FAM111A, RNF213, MST1R, HDAC7, LGR4, EZR, CORO1B, SPTBN1, LAD1, LTK, CYFIP1, CAPN5, CMTM7, PRKCI, FN3KRP, IRAK2, SPAG5-AS1, NHSL3, GCC2, BEND7, TMEM63A, CLUHP3, MTMR2,
SLC15A3, SEC16B, DNM2, RAB25, TNFAIP1, FA2H, BLTP2, ARHGAP44, LOXL4, OCLN, QSOX1, MT-TC, PCDH1, MT-TY, GGA3, ADAM8, LAMC2, MYO5B, ZNF670, FZD4, MROH6, CNKSR1, CD24, CHAD, UPK2,
RARG, OAS3, IRF1, WHAMM, PLBD1, PRMT2IP, ZBTB7A, RGL3, SHMT1, JUP, RPS6KA4, ADCY4, ZNF488, ATG13, ALS2CL, SLC25A22, PCYT2, SMCR8, SLMAP, CTDSPL, RPUSD4, LOC692247, SNX33, CALHM2, TUFT1,
TM4SF1, PIK3C2B, TK1, AHNAK, IBA57, CNTLN, ABHD15, NDUFC2, SDCBP2, PCNX3, GSTM1, WDR48, TP53I13, TEPSIN, DPP3, TRIM21, TLN2, MIEF2, SKAP2, ZNF175, GNG5, APOL1, RUSC1, SMIM5, JAK2,
CANT1, UBALD2, CDK5RAP3, PTPRJ, CTSH, KLF3, AMT, MEGF6, LGMN, GSAP, SH3RF1, LTB, LIME1, CARINH, TMEM181, DGCR11, MUC3B, SLC22A20P, LMNTD2, NUFIP2, CISD3, ETV7, PARP14, TRAPPC10, TEN1,
GPRC5A, TMEM45B, SLC16A5, SPTAN1, FAM222B, MPZL3, NUP98, MYO1E, ANXA3, PODXL, ANO9, FGD3, PLXNB2, SBNO2, BECN1, TRIM47, DRC12, TBCD, PRR15L, RECQL5, NPB, LRRK1, FAM120AOS, RAB20, LIMA1,
ESRP2, E2F8, CRTC2, SCARNA17, IFIT2, RBM7, NNAT, PPP2R1B, PTK6, PKP3, PSMB10, PPP6R3, ABCA7, BRWD3, OAS2, RAB1B, ERN2, NEK7, MORC3, GPAT4, PYCARD-AS1, PIK3CB, GUK1, LRRC45, CDR2L,
CNOT12, PGM2L1, ATXN7, UBE3B, CACNB1, TMC5, JRKL, COQ2, PGCKA1, RIPK4, AGPAT3, ZDHHC3, DHRS11, HID1, EPS8L1, CYP3A7, SNAP23, ARHGAP18, CMTM6, RNF207, DLG1-AS1, MEIS1, TMX2, CLP1, BHLHE41,
MTMR14, LOC100506071, SGMS2, MIR4728, ITPK1, SLC75A1, PIK3IP1, GATA3, MCU, ADIPOR1, CD151, MADD, GAREM1, ETV6, TRIM34, ATF3, TAGLN2, RAB11FIP4, TMOD3, YOD1, TLCD1, RPS15, PYCARD, CDC42EP4, KLF5,
PSCA, COCH, MGAT3, KANSL1, TRPT1, MIRLET7BHG, MIR3615, PLS1, CAPS, LRRC75A, NBR1, PAQR7, STXBP2, CLINT1, PLXNA1, PXDC1, RAB40B, AFAP1-AS1, RNF10, SUSD1, CCNI2, TOM1L1, AP1G2, LOC100289580, CCDC120,
APOL2, CASZ1, LRP5, SH2D3A, IFI35, BUD13, MED12, MAL2, PLEKHA2, SCNN1A, GALNT3, CRACR2B, FAM20B, PIGS, MUC6, SRPRA, ARHGAP45, TNNC1, ZDHHC13, TAOK3, PLCD1, NCAPD3, SAT1, VGLL4, SNORD97,
SLCO3A1, TTC21A, ZNFX1, ITSN1, FAM174B, CSNK1D, CAMK2G, DOK4, TGFBR2, TIGD2, PELI2, MOB2, SCAMP2, CEMIP2, HELZ2, PITPNM3, ARRDC2, MX1, REXO2, FGD5, LDLRAD2, FLJ23867, FHIP1B, CTTN, SAMD9,
THOC2, NEK8, PPFIBP2, LGALS4, INCENP, CYTH1, TOR4A, FAM111B, DHX8, LOC100288637, DLG1, LDB3, RAB43, PLSCR1, TLCD2, GBP3, MYRF, GALNT4, PMEPA1, PPP2R5A, EIF4EBP3, HOXB9, OTUD1, SLC67A2, N4BP1,
GRB7, TOB1, NECTIN1, RHOF, CCDC88C, NAGS, LRRC8A, BLCAP, SMAD3, CLOCK, SLC7A7, ADSS2, CCNL1, RBM47, EEIG1, WWC1, NUDT22, ERBB2, DTX3L, CLMN, ZNF341, MEIS2, ACSF2, EED, TSG101,
FES, SLC45A3, INPP5K, SPATS2L

Low expression (829):
ATP5F1B, PUM3, SNORD59B, LOC100505932, ELAPOR1, SMAD5-AS1, LOC100289098, EID2, TTL, PMM1, COLEC11, FUS, ADORA2A-AS1, COA1, RFX3, APOO, RFTN2, CHRD, SLC5A4, EXOC3-AS1, ZNG1A, RWDD1, SPRED3, TXNDC15, PRDX4,
TBC1D7, SKP1P2, HSD17B10, SEC61G, BTBD6, CAAP1, PCOTH, ARL2BP, FTCDNL1, NANP, LINC00339, SOX12, NRSN2-AS1, BRSK1, ZNF81, GPCPD1, GCSHP3, FAHD2A, WDR41, SLC25A12, ZNF85, PREPL, CFAP96, FAT2, TMEM38B,
APMAP, GOPC, PTPN7, RNF216P1, SRRM3, FAM120C, KAT14, LIAT1, TMC2, PLAA, SLC6A16, LILRB3, ARSB, ZBED8, CAMK2A, NT5M, EIF2B3, VKORC1, ZNF337, RNF14, SLC26A2, MRPS5, LRRC37BP1, ATG10, UQCC5,
PPP1R3F, NAPB, DGCR6, IPO13, ZNF580, ABHD1, LOC100130027, CYCS, GZF1, ZNF674-AS1, SMAD5, MKKS, C1QTNF9B, BTRC, RIOK2, UROD, MRPL34, RAB11FIP3, CREM, CHCHD2, TMEM253, CIMIP7, ATP6V1F, SULT1A3, KLHL7,
TM4SF19-DYNLT2B, RHOQ, NFU1, ORC5, TTC28-AS1, POLR3F, HINT1, KANK1, GON7, VLDLR, DDC, MEIOB, ARSK, NACA4P, TBR1, VARS2, TARS3, PDCL3, CCDC127, HSPA12A, TTLL9, LOC646719, PIGY, POU6F1, LOC100506354,
CLIP3, ZBTB32, VCF2, GCFC2, RP9, CCDC175, MEIS3, TRAM2-AS1, H2AC20, LOC100289092, RNU7-1, BCYRN1, SYP, LSM10, MIR1292, CRLS1, GNAZ, LOC644762, TMEM70, RAP2A, CD37, GTF2H2C, TOMM20L, POMZP3, C1orf216,
LINC00662, LAT2, THAP7-AS1, SMARCA2, PQBP1, RPL26L1, DTD2, DGUOK, NCKAP1L, NDUFAF5, SH3PXD2A, UXT, ATRAID, LYG2, MRPS24, DNAJC27-AS1, RNF216, SLC38A6, ST3GAL2, NAA20, C8orf76, FOXRED2, HDDC2, ATP6V1B2, TMX4,
USP27X, DPCD, COPS8, FOXP3, FAM186B, CKMT2-AS1, ITGAX, URGCP-MRPS24, TTC7B, RGS9BP, LOC100133091, GXYLT2, UXS1, BRF2, APLN, FAM156A, MAPRE2, EFCAB10, PSMC1, GNRH2, NAB2, ST7, ST7-AS2, GREB1, SLC3A1,
MAGED2, COXFA4, HSPA9, EVL, MDP1, SLC12A5, MTERF3, STARD3NL, ZSCAN21, HESX1, LOXL3, FMC1, MAD2L2, MFF, DHX57, NOCT, SLC35B4, EID2B, ASF1A, PTCH2, DYRK3, PROX2, FAAHP1, TBL2, GLB1L,
RBM20, UBE2V2, TBX21, TRIM72, PSMD8, INTS10, MBTPS2, SMIM45, RCHY1, LOC100134091, KIF3A, YAE1, UBFD1, NCOA1, PDHA1, ZNF326, PEX6, CCDC126, TMEM59L, MPLKIP, ZHX1-C8orf76, ZNF497, RINT1, PET117, GALNT18,
STX18-AS1, ANKH, MRPL36, RRM2B, KIF17, ADORA2A, SPATA33, RXYLT1, CBY3, MCTS2, THAP5, ZNF174, ZFR, LOC441242, SMIM26, SNRPB2, SYCP3, SLC25A18, ZNF34, MAP3K15, LINC01431, TRMT6, TYW1B, LOC100506469, FUNDC1,
B9D1, KCNN1, ST7-OT3, BMP6, LOC654342, LRRC70, ANKRD34A, TNKS2-DT, TSPYL2, H2AC12, GEMIN6, MT-TR, FAM174A, BICD1, TBKBP1, FLYWCH2, DZANK1, POLR2K, USP6, AKAP6, SMAP2, NOMO3, C19orf12, TCEAL1, ZNF674,
PDCD5, MYL6B, GPR155, TSLIG3A, NSMCE3, AP3S1, RPGRIP1L, TMPRSS6, CDK4, SPTSSA, DYNC2LI1, MIPEPP3, CHD9, SEMA6B, HS2ST1, KBTBD6, SNRNP27, CCDC7, TTC33, LSMEM1, TSTD3P, PSMC2, RBAKDN, TMEM230, PTPRA,
RNF187, SLC26A10P, LINC00235, SLC35D1, HSD17B6, METTL9, C9orf40, LCT, TMEM268, VPS37D, FAM220A, HILPDA, SHLD1, ZNF25, WHRN, FRG1BP, B3GNT1, SLC30A5, SCARNA2, SSBP2, HSPB6, ZFX, ATP5MJ, DCTN2, TOMM7,
ATP5MK, TMEM237, ASNSD1, SUFU, MDS2, SSR4P1, ZNF343, C1QL4, NAA30, MALSU1, SLC26A5, SARAF, AUTS2, SLC23A2, SHF, UBA1, CEP19, ATP5ME, MINAR1, SLC16A1-AS1, GLI1, DPF1, MCMDC2, RBBP9, ABCG5,
UQCRB, CNPY4, SLC26A11, ZNF623, TERF2IP, MIR3917, KLHL27, DYNC2I1, KLHL15, VPS16, POLR1HASP, BOC, NDUFAB1, SOCS5, ZDHHC17, NXT1, SOS1-IT1, STMP1, TPSG1, TSPAN7, HSPA12B, ENTPD1, THAP8, FMNL3, GPR162,
ELOC, UBOX5, NAT14, JADE3, PHF8, PDE8B, MAP1LC3B2, USP13, DNAL1, ZCCHC3, USP39, WDR88, UXT-AS1, MYBPC2, CASS4, DYNLT2B, IGFALS, TKTL1, RAD1, OSCP1, POLN, NDUFA13, CHLSN, DMTF1, NUDT3,
SPRYD7, DNASE1L2, SLC36A4, ATP6AP2, DACT3, SGSH, CCT6A, PIGX, DNAJC12, TBC1D31, DYNLT4, GAPDH, ZNF696, LOC284600, CHST12, IFRD1, C1QTNF3-AMACR, NUDCD3, PUS10, LSM8, KIF9-AS1, SNRPE, FSD1L, BTBD19, SEC23B,
IFT56, NDUFB1, VPS54, OGFOD1, MTFR1L, ANGEL1, SLC39A5, HOMER1, SEPTIN1, SOCS4, DNAJC25, EIF2B4, MBLAC1, ZNF566, POLR2C, FARSB, INE2, ATP5MF, TCTN1, ZFP1, MRPS17, BLOC1S5-TXNDC5, ZKSCAN5, RPL23AP82, RBAK,
A1BG, CBX5, TBC1D25, DUSP22, UBE2F, PCBP1, MT-TH, MRPS26, HECTD2, ZNF211, CDK5, NUDCD2, PRODH, RHBDD2, NEK1, ST7-AS1, HUS1, OGDH, CORT, STKLD1, PSMF1, ZNF517, ODAD4, SPARCL1, UQCRH,
RAE1, DNAJC27, ASMTL, NDUFA6-DT, ENTPD1-AS1, CELF6, NDUFAF6, NSMCE2, MEGF8, LOC283887, PPIA, EXO5, SEM1, TXNDC5, CSNK2A3, TBC1D20, ACOX2, STAC2, RAD51C, NUDT1, FTO, TCFL5, MTX2, MRPS15, UNC50,
OST4, SUCLG1, LRFN1, ENY2, PPP5C, PIGH, DEF8, E2F6, CLCN5, ZSCAN16-AS1, CRNKL1, MC1R, NUP42, ANKRD46, NDUFV3, IDH3B, PMS2CL, C8orf33, HCCS, SGPP1, LOC100507599, CA5B, RDH11, MYO1G, ZSCAN26,
COMMD1, LOC100506753, ABCC2, DDRGK1, TBC1D19, ATP5MF-PTCD1, A1BG-AS1, MRPL13, BBS9, EIF1AX, LOC145837, ZDHHC4, RNASEH1-DT, KIF5A, ALKBH4, CHPT1, C7orf25, OLFM2, ATP23, HDIP1, STK16, MCM8, NRF1, BCL2, HSDL1,
NREP, TAF1B, MOSMO, ZC3H8, THOC5, LSM5, CUTA, PURB, ELOVL5, NDUFB9, LINC00471, SUB1, XXYLT1, COL2A1, TMCC2, RNF130, M1AP, NUS1, LINC01560, CNN1, PRSS27, ZNHIT6, ACOT13, MAGEF1, MOCS2,
NABP2, KDM5C, MLF2, XPNPEP3, SPACA6, AGBL5, FKBP3, NDUFB11, MBLAC2, SEPSECS-DT, MT1X, NPC1L1, B4GALNT1, TRIM52-AS1, PRCP, DIRAS1, SCML2, ARLN, RP9P, DRC9, ALMS1, ZMAT5, DGCR6L, URB1-DT, NUCB2,
LOC100287015, PCGF1, TAB3, PTCHD3P1, GNMT, MED14, COMMD5, TNRC6C, AMACR, ZNF428, LEPROTL1, BMS1P20, MYO1H, SRPRB, P4HA1, HIGD2A, LSM1, NDUFA6, PMP22, ADAM11, SBF2-AS1, SGMS1, PTPRN, AMFR, PREB,
RNF139, TIMM17B, DAGLB, CDS2, NDUFB3, UBAP1L, INTS6L, FAM161B, ZC3HC1, ZRSR2, SBDSP1, LOC100653247, ZNF260, SCN8A, MAGED1, NQO2, SLC39A10, C5orf34, EPM2A, PDK3, CABP7, KTN1-AS1, ZNF420, FAM217B, PRMT9,
DRC8, SPDYA, XRN2, ST7-OT4, MAP3K12, COPS4, ASMTL-AS1, SNHG33, TOM1, MED10, WWOX, USP27X-DT, LDAH, ACADSB, DPY19L3, IRF2BP1, RFC2, LRRC41, ERCC8, TTC28, TP53RK, MIR3198-2, FLVCR1-DT, TRAF3IP2-AS1, STXBP1,
PANK2, LOC100506844, LOC100507071, MTDH, SLC35E3, FBXO17, BIVM, CATSPERD, DDHD1, RBIS, SYAP1, NOMO1, BLOC1S2, VASH1, H2AZ2, TIMM50, SNORD23, SLC33A1, TMEM65, JAKMIP3, ZKSCAN2, TERF1, GGH, KLHL10, ERH,
SLC16A1, DDX1, KPNA5, IRX5, ZYG11B, C1orf21, MIR4712, SLX4IP, TAS2R14, DNAJC6, BNIP1, PGAP1, FAM53C, ZNF7, GHITM, TECPR2, ZNF318, DNAJC9-AS1, TMEM74B, LOC341056, LINC02878, ZNF675, PSMD14, NME4, SMAD9,
TMEM267, ASIC1, CALU, SCPEP1, YWHAEP1, ZNF493, GCLM, SNHG9, RPS2, PALS2, ZUP1, LRWD1, KLHL42, CCDC102B, TAMALIN, SSBP3, GTPBP10, TMEM147, STARD7, DNAJB7, TLL2, FASTKD5, UBR3, ZNF697, TRIM52,
LNPK, MYPOP, C1orf162, CEP89, CANX, CD81, ZNF503, SLC25A45, USF2, NDFIP1, WDR13, MIR3911, SRRM5, GNL3L, IFT22, RAB3IL1, FANCB, ITGA7, ZNF200, RPS10-NUDT3, NDUFAF4, FBXL9P, RNF25, LOC493754, ZMYND10,
ITGAL, DCTN4, FNDC5, ZNF527, RRAGB, ABCC4, C5orf24, TMEM161B-DT, HOXC6, CD99L2, ZNF23, KRABD4, MIR3682, HEY1, DNAJA3, SAXO2, PURA, PDP2, IL6R, ORAI2, RBAK-RBAKDN, TSLIG1, CACNA1I, SLX1A-SULT1A3, PSMG3-AS1,
ZNF708, PFKM, ELK1, STK40
